Relations of Homo sapiens ILRUN in MSigDB transcription factor motif sets, through Pathway Commons

ILRUN has its expression controlled by ATF3; CREB1; E4F1; ESRRA; FOXO4; GATA1; GATA3; HNF4A; LEF1; LMO2; NF1; PPARA; SPI1.